Gene set: GGA2
Species: Homo sapiens
Database: Harmonizome dataset Pathway Commons Protein-Protein Interactions
Description: golgi-associated, gamma adaptin ear containing, ARF binding protein 2. This gene encodes a member of the Golgi-localized, gamma adaptin ear-containing, ARF-binding (GGA) family. This family includes ubiquitous coat proteins that regulate the trafficking of proteins between the trans-Golgi network and the lysosome. These proteins share an amino-terminal VHS domain which mediates sorting of the mannose 6-phosphate receptors at the trans-Golgi network. They also contain a carboxy-terminal region with homology to the ear domain of gamma-adaptins. This family member may play a significant role in cargo molecules regulation and clathrin-coated vesicle assembly. [provided by RefSeq, Jul 2008] (NCBI Entrez Gene Database, 23062)
Link: http://www.ncbi.nlm.nih.gov/gene/23062
Set type: interacting protein
Association: protein-protein associations from low-throughput or high-throughput protein-protein interaction data
Measurement: association by data aggregation

Genes (35):
- AFTPH (aftiphilin)
- APP (amyloid beta precursor protein)
- ARF1 (ARF GTPase 1)
- ARF3 (ARF GTPase 3)
- ARF6 (ARF GTPase 6)
- ATXN1 (ataxin 1)
- BACE1 (beta-secretase 1)
- BACE2 (beta-secretase 2)
- CCDC91 (coiled-coil domain containing 91)
- CLINT1 (clathrin interactor 1)
- CLTC (clathrin heavy chain)
- CPLX1 (complexin 1)
- GGA1 (golgi associated, gamma adaptin ear containing, ARF binding protein 1)
- GGA3 (golgi associated, gamma adaptin ear containing, ARF binding protein 3)
- HGS (hepatocyte growth factor-regulated tyrosine kinase substrate)
- HTT (huntingtin)
- IGF2R (insulin like growth factor 2 receptor)
- LRP3 (LDL receptor related protein 3)
- M6PR (mannose-6-phosphate receptor, cation dependent)
- MAP1A (microtubule associated protein 1A)
- NECAP2 (NECAP endocytosis associated 2)
- PIN1 (peptidylprolyl cis/trans isomerase, NIMA-interacting 1)
- RAB5A (RAB5A, member RAS oncogene family)
- RABEP1 (rabaptin, RAB GTPase binding effector protein 1)
- RABGEF1 (RAB guanine nucleotide exchange factor 1)
- SORL1 (sortilin related receptor 1)
- SORT1 (sortilin 1)
- SPG21 (SPG21 abhydrolase domain containing, maspardin)
- STAB1 (stabilin 1)
- SYNRG (synergin gamma)
- TOLLIP (toll interacting protein)
- TRIM23 (tripartite motif containing 23)
- UBC (ubiquitin C)
- VCP (valosin containing protein)
- VPS18 (VPS18 core subunit of CORVET and HOPS complexes)
